microRNA set: MutLalpha complex binding (GO:0032405)
Species: Homo sapiens
Database: miEAA, GO Annotations indirect mature

microRNAs (143):
hsa-miR-877-5p, hsa-miR-6859-5p, hsa-let-7a-3p, hsa-miR-4789-5p, hsa-miR-592, hsa-miR-5089-5p, hsa-miR-6126, hsa-miR-877-3p, hsa-miR-409-3p, hsa-miR-324-5p, hsa-let-7f-5p, hsa-miR-4768-5p, hsa-miR-632, hsa-miR-7154-3p, hsa-miR-224-5p, hsa-miR-142-5p, hsa-miR-513c-5p, hsa-miR-3179, hsa-miR-1295b-3p, hsa-miR-324-3p, hsa-miR-5580-5p, hsa-miR-193b-3p, hsa-miR-144-3p, hsa-miR-500b-3p, hsa-miR-619-5p,
hsa-miR-548u, hsa-miR-124-3p, hsa-miR-155-5p, hsa-miR-4320, hsa-miR-3173-3p, hsa-miR-5588-5p, hsa-miR-7847-3p, hsa-miR-4642, hsa-miR-183-5p, hsa-miR-4693-5p, hsa-miR-4753-3p, hsa-miR-3664-3p, hsa-miR-1266-5p, hsa-miR-222-5p, hsa-miR-3681-3p, hsa-miR-1252-5p, hsa-miR-128-3p, hsa-miR-3622a-5p, hsa-miR-1250-3p, hsa-miR-615-3p, hsa-miR-6506-5p, hsa-miR-1185-2-3p, hsa-miR-153-5p, hsa-miR-300, hsa-miR-7849-3p,
hsa-let-7f-1-3p, hsa-miR-4423-3p, hsa-miR-4709-3p, hsa-miR-765, hsa-miR-7157-5p, hsa-miR-3125, hsa-miR-3163, hsa-miR-329-5p, hsa-miR-3664-5p, hsa-miR-514b-5p, hsa-miR-5197-3p, hsa-miR-18a-5p, hsa-miR-98-3p, hsa-miR-5582-5p, hsa-miR-6833-3p, hsa-miR-4720-5p, hsa-miR-1231, hsa-miR-5580-3p, hsa-miR-26b-5p, hsa-miR-192-5p, hsa-miR-4311, hsa-miR-33a-3p, hsa-miR-8087, hsa-miR-561-3p, hsa-miR-383-5p,
hsa-miR-7161-5p, hsa-miR-185-5p, hsa-miR-16-5p, hsa-miR-23b-3p, hsa-miR-16-1-3p, hsa-miR-3928-3p, hsa-miR-6876-5p, hsa-miR-597-5p, hsa-miR-484, hsa-miR-6755-3p, hsa-miR-5003-3p, hsa-miR-4680-3p, hsa-miR-7855-5p, hsa-miR-4310, hsa-miR-215-5p, hsa-miR-4518, hsa-miR-6894-5p, hsa-miR-7515, hsa-miR-4533, hsa-miR-4318, hsa-miR-4717-3p, hsa-miR-4427, hsa-miR-216b-5p, hsa-miR-106b-5p, hsa-miR-542-3p,
hsa-miR-26a-5p, hsa-miR-4464, hsa-miR-4666a-3p, hsa-miR-362-3p, hsa-miR-5694, hsa-miR-15a-5p, hsa-miR-6891-5p, hsa-miR-4635, hsa-miR-3617-3p, hsa-miR-6864-5p, hsa-miR-4476, hsa-miR-3185, hsa-miR-5187-3p, hsa-miR-3916, hsa-miR-218-5p, hsa-miR-5002-5p, hsa-let-7f-2-3p, hsa-miR-1185-1-3p, hsa-miR-4637, hsa-miR-24-3p, hsa-miR-4799-3p, hsa-miR-1-3p, hsa-miR-21-5p, hsa-miR-30a-5p, hsa-let-7b-3p,
hsa-miR-374c-3p, hsa-miR-548at-5p, hsa-miR-329-3p, hsa-miR-766-5p, hsa-miR-892a, hsa-miR-4288, hsa-miR-5590-3p, hsa-miR-6809-3p, hsa-miR-4748, hsa-miR-6077, hsa-miR-4475, hsa-miR-6866-5p, hsa-miR-216a-3p, hsa-miR-7111-3p, hsa-miR-381-3p, hsa-miR-4728-3p, hsa-miR-101-3p, hsa-miR-196b-5p
